Gene list: oligodendroglioma cell line
Species: Homo sapiens
Database: Harmonizome dataset TISSUES Text-mining Tissue Protein Expression Evidence Scores
Description: A rare slow-growing type of brain tumor that begins in cells called oligodendrocytes, which provide support and nourishment for cells that transmit nerve impulses. (BRENDA Tissue and Enzyme Source Ontology, BTO_0002820)
Set type: tissue
Association: protein-tissue associations from automated text-mining of biomedical literature
Measurement: association by text-mining

Genes (50):
MOBP UGT8 GALC ATAD3A CNP SLC23A1 SMPD1 MBP NDUFB9 OMG CD46 SIGLEC10 LTA MTDH TNFRSF14 HLA-DQB3 STAB2 FZD1 SOX17 NECTIN1 SFRP1 NEFM AGO2 SRSF1 GFAP
PLP1 CDSN WNT1 CCND3 TNF PTEN MAG CCND2 CD55 DES MMP14 LGALS3 MOG CASP3 HLA-B FLT3 CR1 GLUL CARD17P ACTB ACTG1 IL3 TNFRSF1A SHH HIF1A
